Organism: Mus musculus
Source: singleCellBase
Tissue: Brain

Markers, PMID 31551601 (1):
- Cd209a (CD209a antigen)

Markers, PMID 32999036 (6):
Siglech, Klk1, Cd86, H2-Ab1, Cd300c, Ifitm1

Cell type: Dendritic cells, Brain
Papers: Single-cell transcriptomic profiling of the aging Mouse brain | Single-Cell RNA Sequencing Reveals the Diversity of the Immunological Landscape following Central Nervous System Infection by a Murine Coronavirus
